Organism: Homo sapiens
Source: MSigDB C2, Enrichment Map gene sets

Genes (12):
MAPK3 NGF CDK5 EGR1 CDK5R1 MAPK1 MAP2K1 MAP2K2 RAF1 NGFR DPM2 HRAS

Pathway: BIOCARTA_CDK5_PATHWAY
